# NBPF members (NBPF)

Organism: Homo sapiens
Source: HGNC gene groups

References: PMID:16079250.

Members (23):
- NBPF1 (NBPF member 1)
- NBPF10 (NBPF member 10)
- NBPF11 (NBPF member 11)
- NBPF12 (NBPF member 12)
- NBPF13P (NBPF member 13, pseudogene)
- NBPF14 (NBPF member 14)
- NBPF15 (NBPF member 15)
- NBPF17P (NBPF member 17, pseudogene)
- NBPF18P (NBPF member 18, pseudogene)
- NBPF19 (NBPF member 19)
- NBPF20 (NBPF member 20)
- NBPF21P (NBPF member 21, pseudogene)
- NBPF22P (NBPF member 22, pseudogene)
- NBPF25P (NBPF member 25, pseudogene)
- NBPF26 (NBPF member 26)
- NBPF2P (NBPF member 2, pseudogene)
- NBPF3 (NBPF member 3)
- NBPF4 (NBPF member 4)
- NBPF5P (NBPF member 5, pseudogene)
- NBPF6 (NBPF member 6)
- NBPF7P (NBPF member 7, pseudogene)
- NBPF8 (NBPF member 8)
- NBPF9 (NBPF member 9)

Identifier: HGNC group 662
